regulation of receptor-mediated endocytosis
Mus musculus, Gene Ontology annotations

Any process that modulates the frequency, rate or extent of receptor mediated endocytosis, the uptake of external materials by cells, utilizing receptors to ensure specificity of transport.

Identifier: GO:0048259
Synonyms: regulation of receptor mediated endocytosis
Parent terms: is a regulation of endocytosis; is a regulation of vesicle-mediated transport
Regulates: regulates receptor-mediated endocytosis
Child terms with annotated genes: regulation of receptor internalization (101); positive regulation of receptor-mediated endocytosis (65); negative regulation of receptor-mediated endocytosis (29); regulation of clathrin-dependent endocytosis (19)
Aspect: biological process
Evidence codes: IBA biological aspect of ancestor; IEA electronic annotation; ISO sequence orthology; ISS sequence or structural similarity

Genes annotated directly (6):
- Ankrd13a (ankyrin repeat domain 13a): involved in, IBA
- Ankrd13b (ankyrin repeat domain 13b): involved in, IBA
- Ankrd13d (ankyrin repeat domain 13 family, member D): involved in, IBA
- Cd2ap (CD2-associated protein): involved in, ISO
- Lrpap1 (low density lipoprotein receptor-related protein associated protein 1): involved in, ISS; IEA; ISO
- Synj1 (synaptojanin 1): involved in, IEA

Further genes annotated to more specific terms (140):
Aak1, Abca2, Adipoq, Ahi1, Akap5, Angpt1, Anxa2, Ap2a1, Ap2m1, Apela, Apln, Aplnr, Apoc1, Apoc2, Apoc3, App, Arap1, Arc, Arf1, Arrb1, Arrb2, Atad1, Atxn2, B2m, Bicd1,
Bmp2k, C3, Cbl, Cblb, Ccdc32, Ccl19, Ccl21a, Ccr7, Cd63, Clu, Dab2, Dgkd, Dkk1, Dlg4, Dnajc6, Dnm2, Drd2, Drd3, Drd4, Dtnbp1, Efnb2, Egf, Flot1, Fmr1, Grem1,
Gsg1l, H1f1, Hamp, Hamp2, Hap1, Hfe, Hip1, Hip1r, Hpca, Il4, Insr, Iqsec1, Iqsec2, Iqsec3, Itgb3, Kif3a, Ldlrap1, Lpar1, Lrp1, Lrrtm1, Lrrtm2, Magi2, Mdm2, Mib2, Mkln1,
Mtmr2, Napb, Ncdn, Necab2, Nedd4, Nedd4l, Neu3, Nrg1, Nsf, Ntf3, Numb, Ophn1, Pacsin1, Pard3, Pcsk9, Picalm, Pick1, Pip5k1c, Plcg2, Pld2, Plk2, Ppp3r1, Ppt1, Ptpn5, Rab21,
Rabep1, Rabgef1, Rala, Rin3, Rnf216, Rnf220, Rnf34, Rspo1, Scrib, Sdcbp, Sele, Serpine1, Sfrp4, Sgip1, Sh3gl2, Sh3gl3, Sirt2, Smap1, Snap91, Susd4, Syk, Syne1, Synj2bp, Syt11, Syt17,
Tamalin, Tbc1d5, Tnk2, Trf, Tspan7, Ubqln2, Unc119, Ush1g, Usp46, Vac14, Vegfa, Vtn, Wasl, Wdr54, Wnt3a
